GO term: regulation of amyloid precursor protein biosynthetic process
Species: Bos taurus
Database: Gene Ontology annotations
Description: Any process that modulates the frequency, rate or extent of the chemical reactions and pathways resulting in the formation of amyloid precursor protein (APP), the precursor of amyloid-beta.
Identifier: GO:0042984
Synonyms: regulation of amyloid precursor protein anabolism; regulation of amyloid precursor protein biosynthesis; regulation of amyloid precursor protein formation; regulation of amyloid precursor protein synthesis; regulation of APP biosynthesis; regulation of APP biosynthetic process
Parent terms: is a regulation of glycoprotein biosynthetic process
Regulates: regulates amyloid precursor protein biosynthetic process
Child terms with annotated genes: negative regulation of amyloid precursor protein biosynthetic process (3); positive regulation of amyloid precursor protein biosynthetic process (2)
Aspect: biological process
Evidence codes: IBA biological aspect of ancestor; IEA electronic annotation

Genes annotated directly (1):
- NECAB3 (N-terminal EF-hand calcium binding protein 3): involved in, IEA; IBA

Further genes annotated to more specific terms (5):
- RECK (reversion inducing cysteine rich protein with kazal motifs)
- ADAM10 (ADAM metallopeptidase domain 10)
- ABCA2 (ATP binding cassette subfamily A member 2)
- ITM2C (integral membrane protein 2C)
- ITM2B (integral membrane protein 2B)
